# acetyl-CoA metabolic process

Organism: Gallus gallus
Source: Gene Ontology annotations
Aspect: biological process
Evidence codes: IBA biological aspect of ancestor; IEA electronic annotation

The chemical reactions and pathways involving acetyl-CoA, a derivative of coenzyme A in which the sulfhydryl group is acetylated; it is a metabolite derived from several pathways (e.g. glycolysis, fatty acid oxidation, amino-acid catabolism) and is further metabolized by the tricarboxylic acid cycle. It is a key intermediate in lipid and terpenoid biosynthesis.

Genes annotated directly (4):
- ACACB (acetyl-CoA carboxylase beta): involved in, IEA
- HMGCS1 (3-hydroxy-3-methylglutaryl-CoA synthase 1): involved in, IEA; IBA
- ACOT12 (acyl-CoA thioesterase 12): involved in, IBA
- HMGCS2 (3-hydroxy-3-methylglutaryl-CoA synthase 2): involved in, IEA; IBA

Further genes annotated to more specific terms (15):
ACAT1, ACLY, ACSS1A, ACSS1B, ACSS2, DLAT, DLD, MLYCD, MVD, MVK, PDHA2, PDHB, PDHX, PMVK, PPCS

Identifier: GO:0006084
Synonyms: acetyl coenzyme A metabolic process; acetyl coenzyme A metabolism; acetyl-CoA metabolism
Parent terms: is a acyl-CoA metabolic process
Child terms with annotated genes: acetyl-CoA biosynthetic process (12); isopentenyl diphosphate biosynthetic process, mevalonate pathway (4); acetyl-CoA catabolic process (1)
